Set: il17a
Species: Homo sapiens
Database: Harmonizome dataset GeneRIF Biological Term Annotations
Description: interleukin 17A. The protein encoded by this gene is a proinflammatory cytokine produced by activated T cells. This cytokine regulates the activities of NF-kappaB and mitogen-activated protein kinases. This cytokine can stimulate the expression of IL6 and cyclooxygenase-2 (PTGS2/COX-2), as well as enhance the production of nitric oxide (NO). High levels of this cytokine are associated with several chronic inflammatory diseases including rheumatoid arthritis, psoriasis and multiple sclerosis. [provided by RefSeq, Jul 2008] (NCBI Entrez Gene Database, 3605)
Set type: biological term
Association: gene-biological term associations from literature-supported statements describing functions of genes
Measurement: association by literature curation

Genes (90):
TCF7, IL7, IL17RC, IL17F, SMOC1, STAT1, MAPK1, TRAF3IP2, IL6, IL22, TLR3, STAT3, TLR4, IL33, LY9, NOD2, NFKBIZ, IL19, IL21, BRINP3, CXCR4, IL17RA, CD4, TGFBR2, IL5,
IL23A, VDR, IL27, SLAMF6, JAK1, CDH1, PTGS2, FOXP3, IL2, FLG, TLR8, IL20, IL12RB2, IL25, TLR2, IL13, MX1, TSLP, CXCL8, PPARG, CCL28, PIGF, MIF, NFKB1, MMP1,
RORC, IL4, PPARA, CXCL1, MMP2, DAPK1, ENTPD1, STAT4, HSP90AA1, IL10, ITGA1, IL17A, VEGFA, IL17B, IL12A, DEFB4A, MAPK14, IFNG, CCL20, TRAF6, IL2RA, IL17RD, SOD1, MIR938, MAP3K7,
DEFB103B, CLEC7A, TNFSF11, TLR7, NFATC2, TNF, IL1B, IL1A, HIF1A, CREM, NFATC1, IL23R, MMP9, TGFB1, KRT17
